# PMC5987482-12864 2018 4810 MOESM6 ESM.xlsx-comb Risk down-Unnamed 9

Organism: Homo sapiens
Source: Enrichr library Rummagene signatures
Set type: gene sets mined from supplementary tables of open-access papers
Resource: https://rummagene.com/

Labelled down (1036):
NAB1, COL25A1, ZBTB8B, LTK, KIF24, SPINT1, ZKSCAN4, ZNF395, CAMK1D, PDK3, CD70, SETX, CCDC92, CRYBG2, SORBS1, ARHGAP35, WIPI1, SRGAP2, ARL13B, BOLA2, STX11, RALGPS1, OSBPL2, DOP1A, TRAPPC14,
CACFD1, SCAI, STEAP1B, NAAA, SNX13, EHD2, NSG1, HNRNPU, ZNF878, PRSS3, RND2, FKBP15, BAIAP3, MYB, NT5M, ANKRD10, DSE, SLC16A14, CELSR2, SLC26A11, ZMYM4, DHTKD1, PBX3, RAB5B, FAT3,
MAP2, GPHRA, DNM1, CEP350, WSB2, HPCAL1, TMEM42, HIGD2A, NLGN2, TBC1D13, PLPP2, PRKD2, HPS3, KRT6C, FUT2, MAPKAP1, SAMTOR, TPBG, MFGE8, LONRF2, POLA2, GOLGA2, TMEM8B, ZNF667, LARGE1,
MIB2, SYDE1, CLCN5, CHIC1, TRMT2B, SURF6, ST6GAL1, TAOK1, RAB40B, CCDC88A, ANKRD26, AMH, ZNF117, EPS15, TPST1, RBP4, BCL11A, STEAP1, LGR5, AKAP5, KLHL23, HMGN1, PIK3C2A, ZBTB14, TMEM260,
ABHD13, THBS3, ARHGEF7, TWIST1, KRTCAP3, HSD17B7, ASF1B, PGBD1, GNB2, ARFGAP3, AGAP1, XIAP, ZNF221, ABCB10, RAB43, CAMK2N2, RADX, TMEM184A, PSIP1, SLC7A8, PDGFC, GPHRB, DLK2, ACOT2, SLC2A10,
NEBL, VGLL3, SLC49A4, FFAR2, H2AC12, PTBP3, ZNF732, EBF4, PRSS3P2, IRF2BP2, SHE, PDPK2P, LLGL2, TBK1, DYNLT2B, KIRREL1, NAA35, TRIM2, RELT, CARMIL1, MEIS2, KRT15, PI4K2B, CMTM6, MAPK8IP1,
PILRB, CPLANE1, MLKL, GOLM2, HMGCS1, PPP1R9B, KBTBD4, SYNJ2, SYTL5, RCOR3, OCRL, EFCAB14, REEP3, RAPH1, CTSF, SUN2, SEMA4F, ZNF506, JADE1, KIF27, SAP30L, SVBP, PTPN13, ABCC10, ZFYVE27,
SOX9, COL4A4, GPSM2, CNTNAP3, ARFRP1, IRS2, JHY, ZNF512B, AMPD3, MNX1, GOLGB1, DND1, PAG1, LGALS3, AP3B2, IGFBP7, SLC35F5, MCUB, CLDN7, ZBTB39, EML3, GLE1, ITM2B, ZNF708, KLF15,
GPC1, CCDC110, ARPC5L, UPF1, FBXO25, SAMD13, C4B, SORBS3, TIMP2, SLC25A24, ZER1, SSH3, EPHB6, ZNF722, TUSC3, URB2, AP1AR, INSIG1, ENTPD7, SLC66A2, EMCN, PCDHA9, SLC44A1, CDC14C, PABIR1,
ENOX2, QSER1, CABYR, IFNAR2, PPM1E, RBL2, OBSL1, FLRT3, SPIN1, DIP2A, ORAI3, ZNF711, RBM17, SCN2A, SACK1B, PDZD8, FAM110B, TWSG1, MAN1A1, MARCHF5, TMOD1, B4GALT6, ESRP1, RCBTB1, RALA,
MFSD12, ATP9A, PTTG1IP, KLHL9, RTL4, ZSWIM6, CCDC178, GNG7, ZNF490, BICD2, GPR37, CARF, KCTD20, FGD1, TMEM268, ADAM9, SLFN5, RIC8A, QKI, FOXM1, HDGFL3, TNFRSF19, ADCY7, SIRT5, VIPR2,
PXK, ABCB8, GBGT1, NKX2-5, LRRFIP2, ACD, JAK3, HOOK1, ZNF518A, ZNF25, SFRP1, PGP, CPT2, DSC3, PIP4K2B, FBN2, TLN1, PUM2, ZXDB, DOLK, PFKFB3, RELCH, SETMAR, APCDD1, UBE2R2,
TMEM183BP, BASP1, CDC42BPG, ZFAND5, DPYSL2, PRRT2, C1R, APOBEC3G, UVSSA, GBA2, TRAK1, ZNF595, ZFP91, NINL, ANKRD24, BOLA2B, ANKRD13A, SAMD4A, KIF5C, LPIN1, MMD, POMT2, RESF1, HSF2BP, RABL2A,
ASXL3, HIVEP1, F8A2, GATA2, PCED1A, MAP3K20, CPA4, APOD, NUTM2D, PHTF1, FBLN5, RBM43, CRLF3, LARP1B, MIA3, WDFY1, CACNB3, CASZ1, EIF4E3, RPTOR, ANKRD23, ADAMTS2, NR4A3, MMAB, KIF18B,
MBD2, PRSS2, DAPL1, RFX7, SLC40A1, USP40, FAM120A, CKLF, FAM222B, ARHGAP23, RNF122, SLC25A1, ENTPD5, NUDT22, GAS7, KLHL42, GKAP1, GNAZ, NATD1, CCDC15, NFX1, LEP, RABGAP1L, CCDC122, CD2AP,
H2AC8, RAB40A, UPK1A, SEMA4D, SPATA6L, RIMS3, NEK6, SERP2, SUSD1, EFNB3, C4A, MMP24, LBH, IQSEC1, CYP2R1, MYO1D, CEP112, UNC93B1, PRSS12, FBXO5, BMPR2, HMG20B, AUH, MRTFB, MTCL2,
ATP10D, PNKD, CREBBP, NFIB, DVL3, NCOA1, REEP2, DSC2, TDRD7, DPY19L1, RNF207, PRRC2B, SCARA3, PABIR2, ACSS2, ZNF718, ZXDA, ELP1, HDHD3, GCNT1, SKIDA1, HIBADH, H2AC4, TAPBP, YTHDF3,
PCIF1, UROS, SLC18B1, INPPL1, FBXL20, AMOT, TAP1, CTNNBIP1, MTMR10, ANKRD40CL, SLIT2, CDS1, LIFR, FAM3C, TBL1XR1, PGAP1, RGL2, ACSF3, LHX2, SIX2, AGGF1, BRD3, PLAAT1, MEIOC, ZNF124,
SMARCAL1, UBR3, ZNF48, BEND7, TMEM120A, CENPB, PDE8A, SLC12A7, ZNF735, CCSER2, HPS1, PKP4, EEF1AKMT3, MKX, BAALC, RRAGB, PTPRM, CNP, MERTK, NR2C1, PHKA2, CHD9, DNAJB5, NLRP3, PLPP6,
NUTM2F, CEP126, PLEKHG1, TBXAS1, LIMD2, AGFG2, AKT3, ANKRD44, CENPI, SLC1A1, CLOCK, GTPBP2, SEC63, TLE4, BSDC1, TTC21B, PLEKHA3, FAM156A, ZDHHC2, ZBTB6, CEP55, MAP3K12, ARL5A, FXYD6, TMEM45B,
TMEM245, GPC3, EXPH5, HMCN1, TOPORS, FUT8, ATP13A3, IFT81, GPR137B, ZNF880, GRHPR, ADAMTS1, TMEM178A, PPP2R2C, RAB21, RSBN1, ABHD17B, ANXA11, HGSNAT, SYCE3, WDR6, SAMD8, MTSS1, CILK1, VPS33B,
SLC9A7, TAB2, PALM2AKAP2, LRP4, ATP2B4, MDFIC, ARNT2, PPP6R1, ID4, IPPK, NR2C2, INTS6L, CAAP1, PDCD7, NUP210, GOLM1, ABCB4, IRF2BP1, ABI2, SCEL, SMC2, INTS8, SP8, CXADR, SNX4,
ZNF608, SPART, KMT2A, IFT74, LPL, MAP2K4, PHF12, WIF1, ARHGAP21, ECEL1, SH3KBP1, SIM2, NUTM2A, ELF4, ATP8A2, ZNF726, HSPA2, SPATA13, ESYT2, PXDN, ADAP2, JAM2, RBM6, MTMR6, AIDA,
IRS4, LAMA3, MLLT1, PTK7, BAG4, ACP7, MED18, FBXO41, BMERB1, MYO5C, DHX32, AIFM2, MFSD1, RAB27B, KRIT1, NFIX, VPS13A, BEND2, RBM24, CDKN2B, SEPTIN10, RDX, NID1, HOXD3, SOX6,
TBC1D8B, SLC9A6, H2AX, KBTBD2, RAB40AL, FNBP1, CDC14B, ARHGAP17, NR2F2, FAM89A, PRSS1, CPD, RASSF7, GIT2, TMF1, USP27X, HSBP1L1, TLE1, MIDN, LRRC75A, IBTK, ZFP42, APOBEC3F, FBXO17, TXNRD3,
SPR, PALM, TMTC1, ERCC6L2, KHDC1L, PCDHA7, MEI1, ASPM, CDKN2A, ZMYND11, TMEM263, AP4E1, LRRC8C, IQCJ-SCHIP1, SLC22A23, MAOA, NECTIN2, KDM5A, NUTM2E, USP12, AQP3, CYP2C18, ZNF189, MAL2, GAPVD1,
PCDH19, APBA1, AEBP2, APOBEC3D, HTRA1, TP53INP1, CNTNAP3C, BOD1L1, ERP44, PLEKHA5, FSTL1, ENDOG, MLLT10, ST3GAL5, BHMT2, GMCL1, SLC2A14, GNS, STX17, NPFF, MDC1, GADD45G, ZNF292, SMCHD1, PDE4DIP,
SEC16A, TERF2, CA11, KAT6B, SLC24A1, KLHL5, ABCB1, NXPH2, EEIG1, PPP3CA, GBE1, SPIRE2, KLHDC9, PHF2, NOG, PDPR, FRY, FUT2BP, AHI1, CARD6, PRR5, UFSP1, TOR1A, BRINP2, LRRC8A,
RXYLT1, REV1, SPTBN2, SLC16A13, BRF1, INPP5J, LAMC1, APOBEC3B, ZKSCAN3, INA, RPL39L, CDH3, WFS1, RCN2, ASB13, KHDC1, TP73, SMC5, TMEM169, DNASE1L2, FOXN3, FBXO42, FIZ1, ACOT1, HBQ1,
KDSR, GPRASP1, CTSV, F8A1, KRT6A, FHIP1B, PRKACB, KCNK1, MYO1C, CNPY3, RALGAPA2, CDKN1B, MCTP2, KCNMB3, CNTRL, HOXB2, EDEM3, DYNC2I2, ZC3H12C, UBN2, ZNF385B, DAPK1, UBAP2, GUCY1B1, TMEM127,
HYAL3, ANKRD50, KMT2C, BTG1, PRDM10, ZNF728, TMEM170B, ERO1B, SKIL, VCP, CDS2, PROSER3, DRC12, IKBKB, PINK1, CHPT1, TMEM183A, ARL8A, PLXNA4, MAPK8IP3, FEZ1, RHBDL3, F8A3, DNER, DHRSX,
SCAPER, TUSC1, SEMA3C, FN1, ZNF449, PPP1R26, HAPSTR1, CGA, EEIG2, ZNF136, ANKS6, PCSK1, PARG, NIBAN2, TNRC6C, COBLL1, ZNF679, TMOD2, SLC36A4, ITPRID2, EMID1, DENND4C, ATXN7L3, WIPF2, MACO1,
RNF20, SHKBP1, SLC27A6, UCKL1, NRBP2, NOD1, STK36, ZNF280B, TEX10, CNTNAP2, ESYT1, NEMP2, PAXBP1, JAK2, TGFBR1, ATP2A3, RAPGEF4, SEC24B, SATB1, SP1, PARVB, SERTAD2, NYNRIN, SURF4, PIP5K1C,
OVOL2, RNF182, GMCL2, CPEB2, SLC16A9, SKI, FBN1, CARD9, RIGI, RALGPS2, LMNA, ATAD5, GALNT3, E2F7, CDK3, SDR16C5, RABL2B, COL7A1, ZNF217, FAM156B, CMTM4, CPTP, ASH2L, NFKBID, AGPAT1,
GPM6A, ZDBF2, BIRC8, BACE1, KIF1A, NXNL2, FOCAD, GNPTAB, MAMSTR, NUTM2G, SYCE2, GID4, RABGAP1, C4B_2, PIPOX, FXYD6P3, FOXB1, SLC30A10, CMIP, IGSF3, PDK1, PGK2, RFK, SSBP3, IFNGR2,
NGEF, PGBD2, SLC10A4, BNC1, ZNF486, ZNF284, DNAJC1, INPP4A, NHSL3, USP20, TSC22D3, TRAM1, MEFV, CSF1, CTSL, RPS6KC1, SLC2A3, MBP, BCL3, TRPM8, UHMK1, ACADVL, STXBP1, HECA, PRRG1,
CCDC120, FADS1, MLH3, HACD1, TTC3, PARD3B, SYCP2, LMAN1, MSANTD3, ITPRIP, PKDCC, SLC71A2, MELTF, PTAR1, LRCH3, ADAMTS13, KMT2E, ZNF148, NEO1, NOL4L, PRR7, LRP6, ANKRD37, ZBTB22, LPP,
ZDHHC20, RPS6KA1, GOLT1A, ZBTB21, IL11RA, NUTM2B, ACTR1B, ZNF106, ZDHHC12, RAB3B, BRD3OS, DIAPH3, CNTNAP3B, SPAG6, MRGBP, TRIM34, IGF2BP2, PDPK1, WBP1L, SYMPK, ZMYM1, NPC1, UNC119, AFF2, SFXN3,
EPHA4, RAP1GAP, ITGAV, CDK19, CARD19, ARHGAP12, PLXNA3, FAM199X, RALGAPB, KDF1, VPS37A, STC1, ANKRD33B, ZNF672, SLC11A1, P4HTM, RCCD1, TRAF4, ANK1, MPHOSPH9, BAZ2B, HLCS, CLIC4, ZNF670, RAPGEF2,
GFI1, CDH1, RAI1, SPINK2, PGAP4, ZNF90, SRD5A1, RRAS, APOBEC3H, SERAC1, ETNK1, HOXB3, CD109, BRD10, RBPMS2, RAB14, TRIM7, TMBIM1, LAMB2, ALG2, GMIP, PSD3, GEN1, ADAMTS5, SORT1,
CCDC186, SMTNL2, KRT6B, HIGD2B, STX1B, RNPEP, SRL, ABHD1, PRDM8, KIF3A, ADAMTSL2, ENDOV, IGF2R, KLHL7, NPAT, TRIP10, RNF180, RPS6KA5, NR4A2, ZNF532, LRRC1, TMEM129, IL15, CDK18, SNAPC3,
PRUNE2, ADIPOR2, BHLHE40, ZNF716, CDK5RAP2, AKAP11, TMEM256, PPP3CB, MAPK4, PKIA, TTC39B

Study: PMC5987482
